Conus anabathrum floridanus: curated Gene Ontology annotations
Source: UniProt-GOA
Evidence codes: EXP inferred from experiment

extracellular region (cellular component, GO:0005576)
- P84707 (Conotoxin flf14c): located in, EXP PMID:16331958
- P84705 (Conotoxin flf14a): located in, EXP PMID:16331958
- P84706 (Conotoxin flf14b): located in, EXP PMID:16331958
